Organism: Rattus norvegicus
Source: Alliance of Genome Resources disease annotations
Evidence codes: IEA electronic annotation

Associated genes (1):
- Lrp5 (LDL receptor related protein 5): implicated via orthology, IEA based on LRP5 (Hsa)

Disease: exudative vitreoretinopathy 4
An exudative vitreoretinopathy that has material basis in homozygous, compound heterozygous, or heterozygous mutation in the LRP5 gene on chromosome 11q13.2.
Identifier: DOID:0111411
Synonyms: EVR4
Parent terms: is a exudative vitreoretinopathy; is a autosomal genetic disease
